Organism: Homo sapiens
Source: miEAA, GO Annotations indirect mature

microRNAs (90):
- hsa-miR-335-5p
- hsa-miR-4722-3p
- hsa-miR-6807-5p
- hsa-miR-5010-3p
- hsa-miR-30d-3p
- hsa-miR-6852-5p
- hsa-miR-23b-5p
- hsa-miR-130b-5p
- hsa-miR-1304-5p
- hsa-miR-4769-3p
- hsa-miR-4309
- hsa-miR-186-3p
- hsa-miR-197-3p
- hsa-miR-23a-5p
- hsa-miR-2113
- hsa-miR-5189-3p
- hsa-miR-4524b-3p
- hsa-miR-155-5p
- hsa-miR-6791-5p
- hsa-miR-4687-5p
- hsa-miR-4776-3p
- hsa-miR-4762-5p
- hsa-miR-1260b
- hsa-miR-6747-3p
- hsa-miR-6823-5p
- hsa-miR-8055
- hsa-miR-150-5p
- hsa-miR-6878-3p
- hsa-miR-1343-3p
- hsa-miR-324-3p
- hsa-miR-590-3p
- hsa-miR-769-5p
- hsa-miR-1976
- hsa-miR-939-3p
- hsa-miR-192-3p
- hsa-miR-6783-3p
- hsa-miR-6744-3p
- hsa-miR-212-5p
- hsa-miR-30e-3p
- hsa-miR-4292
- hsa-miR-520g-3p
- hsa-miR-6817-5p
- hsa-miR-1289
- hsa-miR-622
- hsa-miR-4794
- hsa-miR-664a-5p
- hsa-miR-6765-3p
- hsa-miR-4727-5p
- hsa-miR-4294
- hsa-miR-656-5p
- hsa-miR-4731-5p
- hsa-miR-1297
- hsa-miR-411-5p
- hsa-miR-4735-5p
- hsa-miR-7854-3p
- hsa-miR-3198
- hsa-miR-26a-5p
- hsa-miR-1229-3p
- hsa-miR-4703-3p
- hsa-miR-6513-3p
- hsa-miR-8062
- hsa-miR-6504-3p
- hsa-miR-6832-5p
- hsa-miR-4308
- hsa-miR-18a-3p
- hsa-miR-26b-5p
- hsa-miR-4733-5p
- hsa-miR-4763-5p
- hsa-miR-5589-5p
- hsa-miR-7151-3p
- hsa-miR-129-5p
- hsa-miR-30a-3p
- hsa-miR-4438
- hsa-miR-6742-3p
- hsa-miR-4775
- hsa-miR-7113-3p
- hsa-miR-662
- hsa-miR-4701-5p
- hsa-miR-511-3p
- hsa-miR-4524a-3p
- hsa-miR-6813-3p
- hsa-miR-6880-5p
- hsa-miR-6778-3p
- hsa-miR-1228-3p
- hsa-miR-520h
- hsa-miR-4465
- hsa-miR-4279
- hsa-miR-6134
- hsa-miR-6727-3p
- hsa-miR-4757-5p

microRNA set: long-chain fatty acyl-CoA binding (GO:0036042)
